Organism: Homo sapiens
Source: TransmiR v3, ChIP-seq

Level 1: binding at a predicted promoter (365):
hsa-let-7a-3, hsa-let-7b, hsa-let-7f-2, hsa-mir-1-1, hsa-mir-10392, hsa-mir-10393, hsa-mir-10394, hsa-mir-10395, hsa-mir-10396a, hsa-mir-10396b, hsa-mir-10397, hsa-mir-10398, hsa-mir-10399, hsa-mir-10400, hsa-mir-10401, hsa-mir-10522, hsa-mir-10523, hsa-mir-10525, hsa-mir-10a, hsa-mir-11181, hsa-mir-1179, hsa-mir-1184-1, hsa-mir-1184-2, hsa-mir-1184-3, hsa-mir-1199,
hsa-mir-1205, hsa-mir-1206, hsa-mir-1207, hsa-mir-12114, hsa-mir-12115, hsa-mir-12116, hsa-mir-12119, hsa-mir-12121, hsa-mir-12122, hsa-mir-12124, hsa-mir-12125, hsa-mir-12127, hsa-mir-12128, hsa-mir-12129, hsa-mir-12130, hsa-mir-12132, hsa-mir-12133, hsa-mir-12135, hsa-mir-12136, hsa-mir-1224, hsa-mir-1225, hsa-mir-1231, hsa-mir-1234, hsa-mir-124-1, hsa-mir-124-2,
hsa-mir-124-3, hsa-mir-126, hsa-mir-1264, hsa-mir-1271, hsa-mir-1272, hsa-mir-1273h, hsa-mir-128-2, hsa-mir-1283-1, hsa-mir-1285-2, hsa-mir-1286, hsa-mir-1289-1, hsa-mir-129-1, hsa-mir-129-2, hsa-mir-1298, hsa-mir-1301, hsa-mir-1302-10, hsa-mir-1302-2, hsa-mir-1302-3, hsa-mir-1302-9, hsa-mir-1303, hsa-mir-132, hsa-mir-1323, hsa-mir-133a-2, hsa-mir-135b, hsa-mir-137,
hsa-mir-138-1, hsa-mir-1469, hsa-mir-146b, hsa-mir-1470, hsa-mir-153-1, hsa-mir-153-2, hsa-mir-1538, hsa-mir-181c, hsa-mir-181d, hsa-mir-183, hsa-mir-1843, hsa-mir-190a, hsa-mir-1911, hsa-mir-1912, hsa-mir-196b, hsa-mir-197, hsa-mir-1976, hsa-mir-203b, hsa-mir-204, hsa-mir-21, hsa-mir-212, hsa-mir-218-2, hsa-mir-219a-1, hsa-mir-219b, hsa-mir-2355,
hsa-mir-23a, hsa-mir-23b, hsa-mir-23c, hsa-mir-24-1, hsa-mir-24-2, hsa-mir-2681, hsa-mir-2682, hsa-mir-26a-1, hsa-mir-27a, hsa-mir-27b, hsa-mir-3085, hsa-mir-3124, hsa-mir-3132, hsa-mir-3134, hsa-mir-3139, hsa-mir-3143, hsa-mir-3145, hsa-mir-3150b, hsa-mir-3166, hsa-mir-3167, hsa-mir-3174, hsa-mir-3180-1, hsa-mir-3180-2, hsa-mir-3180-3, hsa-mir-3180-4,
hsa-mir-3180-5, hsa-mir-3182, hsa-mir-3184, hsa-mir-3187, hsa-mir-3188, hsa-mir-3190, hsa-mir-3195, hsa-mir-3197, hsa-mir-3199-1, hsa-mir-3200, hsa-mir-3202-1, hsa-mir-320b-1, hsa-mir-330, hsa-mir-339, hsa-mir-342, hsa-mir-34a, hsa-mir-3612, hsa-mir-3619, hsa-mir-3622a, hsa-mir-3648-1, hsa-mir-3648-2, hsa-mir-3649, hsa-mir-3650, hsa-mir-3661, hsa-mir-3663,
hsa-mir-3664, hsa-mir-3665, hsa-mir-3675, hsa-mir-3678, hsa-mir-3688-2, hsa-mir-3714, hsa-mir-375, hsa-mir-378i, hsa-mir-383, hsa-mir-3908, hsa-mir-3913-1, hsa-mir-3913-2, hsa-mir-3915, hsa-mir-3918, hsa-mir-3919, hsa-mir-3920, hsa-mir-3921, hsa-mir-3927, hsa-mir-3928, hsa-mir-3975, hsa-mir-4256, hsa-mir-4277, hsa-mir-4287, hsa-mir-4300, hsa-mir-4301,
hsa-mir-4304, hsa-mir-4322, hsa-mir-4325, hsa-mir-4442, hsa-mir-4446, hsa-mir-4464, hsa-mir-4466, hsa-mir-4469, hsa-mir-4477a, hsa-mir-4477b, hsa-mir-448, hsa-mir-4486, hsa-mir-4487, hsa-mir-4488, hsa-mir-4489, hsa-mir-4497, hsa-mir-4500, hsa-mir-4501, hsa-mir-4505, hsa-mir-4508, hsa-mir-4514, hsa-mir-4520-1, hsa-mir-4520-2, hsa-mir-4522, hsa-mir-4526,
hsa-mir-4530, hsa-mir-455, hsa-mir-4638, hsa-mir-4656, hsa-mir-4660, hsa-mir-4665, hsa-mir-4667, hsa-mir-4669, hsa-mir-4674, hsa-mir-4678, hsa-mir-4683, hsa-mir-4692, hsa-mir-4697, hsa-mir-4698, hsa-mir-4705, hsa-mir-4710, hsa-mir-4712, hsa-mir-4714, hsa-mir-4715, hsa-mir-4716, hsa-mir-4724, hsa-mir-4726, hsa-mir-4731, hsa-mir-4733, hsa-mir-4734,
hsa-mir-4737, hsa-mir-4739, hsa-mir-4743, hsa-mir-4746, hsa-mir-4750, hsa-mir-4754, hsa-mir-4757, hsa-mir-4759, hsa-mir-4763, hsa-mir-4767, hsa-mir-4768, hsa-mir-4783, hsa-mir-4785, hsa-mir-4793, hsa-mir-4794, hsa-mir-4795, hsa-mir-4801, hsa-mir-4802, hsa-mir-486-1, hsa-mir-492, hsa-mir-498, hsa-mir-5002, hsa-mir-5004, hsa-mir-5087, hsa-mir-512-1,
hsa-mir-512-2, hsa-mir-515-1, hsa-mir-515-2, hsa-mir-5188, hsa-mir-5189, hsa-mir-5190, hsa-mir-519c, hsa-mir-519e, hsa-mir-520a, hsa-mir-520e, hsa-mir-520f, hsa-mir-526b, hsa-mir-548ak, hsa-mir-548ao, hsa-mir-548au, hsa-mir-548f-1, hsa-mir-548f-3, hsa-mir-548f-5, hsa-mir-548t, hsa-mir-548v, hsa-mir-5584, hsa-mir-563, hsa-mir-564, hsa-mir-568, hsa-mir-5680,
hsa-mir-5688, hsa-mir-5691, hsa-mir-5692c-2, hsa-mir-5693, hsa-mir-5696, hsa-mir-5703, hsa-mir-5707, hsa-mir-5708, hsa-mir-572, hsa-mir-5787, hsa-mir-585, hsa-mir-595, hsa-mir-602, hsa-mir-606, hsa-mir-6068, hsa-mir-6073, hsa-mir-6077, hsa-mir-6080, hsa-mir-6081, hsa-mir-6083, hsa-mir-6089-1, hsa-mir-6090, hsa-mir-6129, hsa-mir-613, hsa-mir-6131,
hsa-mir-615, hsa-mir-639, hsa-mir-642b, hsa-mir-651, hsa-mir-6511a-2, hsa-mir-6529, hsa-mir-661, hsa-mir-663a, hsa-mir-670, hsa-mir-6716, hsa-mir-6720, hsa-mir-6724-1, hsa-mir-6724-2, hsa-mir-6724-3, hsa-mir-6724-4, hsa-mir-6726, hsa-mir-6730, hsa-mir-6754, hsa-mir-6756, hsa-mir-6757, hsa-mir-6760, hsa-mir-6763, hsa-mir-6765, hsa-mir-6770-2, hsa-mir-6788,
hsa-mir-6792, hsa-mir-6794, hsa-mir-6795, hsa-mir-6796, hsa-mir-6808, hsa-mir-6813, hsa-mir-6829, hsa-mir-6842, hsa-mir-6859-2, hsa-mir-6863, hsa-mir-6880, hsa-mir-7-2, hsa-mir-7112, hsa-mir-7155, hsa-mir-7156, hsa-mir-764, hsa-mir-7703, hsa-mir-7845, hsa-mir-7846, hsa-mir-7973-2, hsa-mir-8058, hsa-mir-8065, hsa-mir-8069-2, hsa-mir-8075, hsa-mir-8076,
hsa-mir-8078, hsa-mir-8089, hsa-mir-9-1, hsa-mir-9-2, hsa-mir-935, hsa-mir-944, hsa-mir-96, hsa-mir-9718, hsa-mir-98, hsa-mir-9851, hsa-mir-9898, hsa-mir-9899, hsa-mir-9901, hsa-mir-9903, hsa-mir-9983

Level 2: binding at a promoter supported by high-throughput data (797):
hsa-mir-6132 hsa-mir-3651 hsa-mir-1268b hsa-mir-6812 hsa-mir-636 hsa-mir-1262 hsa-mir-4461 hsa-mir-193a hsa-mir-664b hsa-mir-103a-2 hsa-mir-30e hsa-mir-3680-2 hsa-let-7d hsa-mir-221 hsa-mir-5095 hsa-mir-6734 hsa-mir-6886 hsa-mir-4749 hsa-mir-3607 hsa-mir-7844 hsa-mir-6759 hsa-mir-4525 hsa-mir-3158-1 hsa-mir-4741 hsa-mir-769
hsa-mir-4655 hsa-mir-3659 hsa-mir-4735 hsa-mir-6783 hsa-mir-374a hsa-mir-6881 hsa-mir-3177 hsa-mir-6895 hsa-mir-6836 hsa-mir-6749 hsa-mir-6857 hsa-mir-6859-1 hsa-mir-621 hsa-mir-559 hsa-mir-550a-3 hsa-mir-6793 hsa-mir-8057 hsa-mir-1253 hsa-mir-6505 hsa-mir-3183 hsa-mir-1252 hsa-mir-30b hsa-mir-4659a hsa-mir-6867 hsa-mir-193b
hsa-mir-548aa-2 hsa-mir-921 hsa-mir-3605 hsa-mir-548b hsa-mir-6855 hsa-mir-4680 hsa-mir-365b hsa-mir-214 hsa-mir-3610 hsa-mir-548n hsa-mir-4308 hsa-mir-4691 hsa-mir-3193 hsa-mir-6729 hsa-mir-6758 hsa-mir-6843 hsa-mir-345 hsa-mir-6858 hsa-mir-3150a hsa-mir-7157 hsa-mir-765 hsa-mir-488 hsa-mir-1537 hsa-mir-558 hsa-mir-4439
hsa-mir-553 hsa-mir-449c hsa-mir-5001 hsa-mir-20a hsa-mir-365a hsa-mir-1254-1 hsa-mir-449b hsa-mir-4684 hsa-mir-4687 hsa-mir-4517 hsa-mir-450a-2 hsa-mir-4657 hsa-mir-3136 hsa-mir-1288 hsa-mir-6504 hsa-mir-6862-2 hsa-mir-6815 hsa-mir-4663 hsa-mir-5088 hsa-mir-4748 hsa-mir-619 hsa-mir-1306 hsa-mir-3692 hsa-mir-943 hsa-mir-4774
hsa-mir-7854 hsa-mir-1343 hsa-mir-198 hsa-mir-8072 hsa-mir-107 hsa-mir-3156-2 hsa-mir-1539 hsa-mir-4761 hsa-mir-1913 hsa-let-7g hsa-mir-4766 hsa-mir-577 hsa-mir-4745 hsa-mir-4721 hsa-mir-6721 hsa-mir-1244-1 hsa-mir-4317 hsa-mir-4764 hsa-mir-3917 hsa-mir-6799 hsa-mir-611 hsa-mir-5588 hsa-mir-6890 hsa-mir-29b-2 hsa-mir-1180
hsa-mir-941-4 hsa-mir-625 hsa-mir-4515 hsa-mir-4636 hsa-mir-4258 hsa-mir-25 hsa-mir-6762 hsa-mir-548aw hsa-mir-5585 hsa-mir-580 hsa-mir-4762 hsa-mir-3940 hsa-mir-499a hsa-mir-607 hsa-mir-6878 hsa-mir-6820 hsa-mir-6868 hsa-mir-3162 hsa-mir-31 hsa-mir-4263 hsa-mir-4779 hsa-mir-1273g hsa-mir-4777 hsa-mir-4744 hsa-mir-378g
hsa-mir-3655 hsa-mir-7976 hsa-mir-6773 hsa-mir-4786 hsa-mir-2909 hsa-mir-7706 hsa-mir-555 hsa-mir-548bb hsa-mir-550a-2 hsa-mir-6875 hsa-mir-3960 hsa-mir-6850 hsa-mir-6797 hsa-mir-3654 hsa-mir-938 hsa-mir-6728 hsa-mir-4451 hsa-mir-4534 hsa-mir-6727 hsa-mir-4648 hsa-mir-1307 hsa-mir-6841 hsa-mir-3120 hsa-mir-4695 hsa-mir-6831
hsa-mir-4742 hsa-mir-6764 hsa-mir-139 hsa-mir-484 hsa-mir-4690 hsa-mir-4738 hsa-mir-6844 hsa-mir-3126 hsa-mir-92a-1 hsa-mir-4800 hsa-mir-6737 hsa-mir-3140 hsa-mir-6739 hsa-mir-3939 hsa-mir-3115 hsa-mir-3922 hsa-mir-4312 hsa-mir-941-3 hsa-mir-548u hsa-mir-4728 hsa-mir-5047 hsa-mir-4447 hsa-mir-4999 hsa-mir-5695 hsa-mir-589
hsa-mir-6828 hsa-mir-8064 hsa-mir-3615 hsa-mir-6075 hsa-mir-4634 hsa-mir-941-2 hsa-mir-548h-3 hsa-mir-644a hsa-mir-6822 hsa-mir-4449 hsa-mir-676 hsa-mir-3170 hsa-mir-3173 hsa-mir-5010 hsa-mir-576 hsa-mir-30a hsa-mir-1292 hsa-mir-562 hsa-mir-4796 hsa-mir-3621 hsa-mir-3609 hsa-mir-6821 hsa-mir-33a hsa-mir-5572 hsa-mir-1227
hsa-mir-6810 hsa-mir-1273f hsa-mir-3127 hsa-mir-6860 hsa-mir-7974 hsa-mir-196a-2 hsa-mir-3171 hsa-mir-4681 hsa-mir-548e hsa-mir-4722 hsa-mir-4257 hsa-mir-1304 hsa-mir-4700 hsa-mir-637 hsa-mir-4727 hsa-mir-6774 hsa-mir-106b hsa-mir-4685 hsa-mir-659 hsa-mir-4503 hsa-mir-6884 hsa-mir-2277 hsa-mir-708 hsa-mir-3121 hsa-mir-8066
hsa-mir-3613 hsa-mir-4803 hsa-mir-30c-1 hsa-mir-5194 hsa-mir-5090 hsa-mir-6816 hsa-mir-4730 hsa-mir-423 hsa-mir-1256 hsa-mir-8055 hsa-mir-591 hsa-mir-19a hsa-mir-581 hsa-mir-6777 hsa-mir-301a hsa-mir-6846 hsa-mir-4467 hsa-mir-452 hsa-mir-1910 hsa-mir-630 hsa-mir-6732 hsa-mir-4434 hsa-mir-876 hsa-mir-614 hsa-mir-1255a
hsa-mir-6869 hsa-mir-3153 hsa-mir-5187 hsa-mir-1181 hsa-mir-761 hsa-mir-15a hsa-mir-3130-2 hsa-mir-320e hsa-mir-6761 hsa-mir-2278 hsa-mir-6512 hsa-mir-18a hsa-mir-3157 hsa-mir-548ar hsa-mir-6893 hsa-mir-489 hsa-mir-3155a hsa-mir-1200 hsa-mir-3125 hsa-mir-4436b-1 hsa-mir-939 hsa-mir-6743 hsa-mir-6826 hsa-mir-7641-2 hsa-mir-6811
hsa-mir-6501 hsa-mir-4292 hsa-mir-6513 hsa-mir-4452 hsa-mir-941-1 hsa-mir-597 hsa-mir-320b-2 hsa-mir-3682 hsa-mir-491 hsa-mir-7855 hsa-mir-5579 hsa-mir-7113 hsa-mir-933 hsa-mir-6877 hsa-let-7i hsa-mir-3942 hsa-mir-6885 hsa-mir-15b hsa-mir-22 hsa-mir-6851 hsa-mir-6800 hsa-mir-620 hsa-mir-6767 hsa-mir-326 hsa-mir-1305
hsa-mir-6861 hsa-mir-6516 hsa-mir-6791 hsa-mir-887 hsa-let-7a-1 hsa-mir-647 hsa-mir-1287 hsa-mir-4654 hsa-mir-6745 hsa-mir-922 hsa-mir-3165 hsa-mir-6717 hsa-mir-6779 hsa-mir-6825 hsa-mir-4285 hsa-mir-4701 hsa-mir-4765 hsa-mir-6770-3 hsa-mir-4297 hsa-mir-1290 hsa-mir-8485 hsa-mir-6824 hsa-mir-3179-1 hsa-mir-6817 hsa-mir-6079
hsa-mir-612 hsa-mir-6768 hsa-mir-3194 hsa-mir-556 hsa-mir-2276 hsa-mir-6789 hsa-mir-1255b-2 hsa-mir-624 hsa-mir-6845 hsa-mir-548an hsa-mir-4482 hsa-mir-6506 hsa-mir-6847 hsa-mir-5008 hsa-mir-6859-3 hsa-mir-5003 hsa-mir-6806 hsa-mir-1296 hsa-mir-6866 hsa-mir-3133 hsa-mir-7106 hsa-mir-617 hsa-mir-601 hsa-mir-7109 hsa-mir-6805
hsa-mir-6776 hsa-mir-3138 hsa-mir-2861 hsa-mir-4651 hsa-mir-5582 hsa-mir-155 hsa-mir-6834 hsa-mir-548al hsa-mir-4771-2 hsa-mir-222 hsa-mir-6736 hsa-mir-600 hsa-mir-664a hsa-mir-6751 hsa-mir-4799 hsa-mir-4519 hsa-mir-608 hsa-mir-6894 hsa-mir-592 hsa-mir-5581 hsa-mir-3179-4 hsa-mir-6741 hsa-mir-19b-1 hsa-mir-6748 hsa-mir-6856
hsa-mir-873 hsa-mir-1248 hsa-mir-4709 hsa-mir-4637 hsa-mir-346 hsa-mir-219a-2 hsa-mir-3657 hsa-mir-4633 hsa-mir-626 hsa-mir-3192 hsa-mir-3916 hsa-mir-1825 hsa-mir-5092 hsa-mir-4444-1 hsa-mir-147b hsa-mir-6871 hsa-mir-5009 hsa-mir-4647 hsa-mir-6755 hsa-mir-588 hsa-mir-4672 hsa-mir-4459 hsa-mir-3181 hsa-mir-6874 hsa-mir-561
hsa-mir-8073 hsa-mir-658 hsa-mir-7-1 hsa-mir-6125 hsa-mir-7152 hsa-mir-128-1 hsa-mir-199a-2 hsa-mir-4666a hsa-mir-8086 hsa-mir-3941 hsa-mir-6873 hsa-mir-744 hsa-mir-618 hsa-mir-6086 hsa-mir-1266 hsa-mir-6819 hsa-mir-1294 hsa-mir-5682 hsa-mir-4440 hsa-mir-3658 hsa-mir-4480 hsa-mir-186 hsa-mir-942 hsa-mir-4688 hsa-mir-3936
hsa-mir-148b hsa-mir-301b hsa-mir-1289-2 hsa-mir-3652 hsa-mir-4453 hsa-mir-101-1 hsa-mir-548d-1 hsa-mir-6862-1 hsa-mir-6854 hsa-mir-3146 hsa-mir-7704 hsa-mir-6785 hsa-mir-6740 hsa-mir-3909 hsa-mir-503 hsa-mir-151a hsa-mir-6742 hsa-mir-4644 hsa-mir-3117 hsa-mir-8082 hsa-mir-937 hsa-mir-3944 hsa-mir-3938 hsa-mir-4769 hsa-mir-3914-2
hsa-mir-340 hsa-mir-3163 hsa-mir-6864 hsa-mir-421 hsa-mir-605 hsa-mir-16-1 hsa-mir-6070 hsa-mir-1291 hsa-mir-6719 hsa-mir-374b hsa-mir-3160-1 hsa-mir-7161 hsa-mir-4646 hsa-mir-6838 hsa-mir-148a hsa-mir-6133 hsa-mir-548l hsa-mir-3614 hsa-mir-3666 hsa-mir-6837 hsa-mir-3656 hsa-mir-6735 hsa-mir-760 hsa-mir-4639 hsa-mir-6803
hsa-mir-1278 hsa-mir-30d hsa-mir-149 hsa-mir-103a-1 hsa-mir-544b hsa-mir-4523 hsa-mir-3926-1 hsa-mir-6839 hsa-mir-6084 hsa-mir-33b hsa-mir-1276 hsa-mir-1178 hsa-mir-16-2 hsa-mir-1233-1 hsa-mir-1302-4 hsa-mir-5706 hsa-mir-1273a hsa-mir-4676 hsa-mir-6827 hsa-mir-6848 hsa-mir-569 hsa-mir-4751 hsa-mir-6780a hsa-mir-638 hsa-mir-586
hsa-mir-6766 hsa-mir-4640 hsa-mir-6876 hsa-mir-4470 hsa-mir-4295 hsa-mir-378a hsa-mir-4458 hsa-mir-4504 hsa-mir-3144 hsa-mir-4315-2 hsa-mir-548c hsa-mir-1229 hsa-mir-3973 hsa-mir-3677 hsa-mir-3151 hsa-mir-378j hsa-mir-6802 hsa-mir-3653 hsa-mir-6801 hsa-mir-4448 hsa-mir-1204 hsa-mir-6515 hsa-mir-1226 hsa-mir-5089 hsa-let-7f-1
hsa-mir-4498 hsa-mir-29c hsa-mir-4753 hsa-mir-4427 hsa-mir-1293 hsa-mir-93 hsa-mir-4775 hsa-mir-6832 hsa-mir-6511b-2 hsa-mir-4306 hsa-mir-941-5 hsa-mir-224 hsa-mir-6786 hsa-mir-203a hsa-mir-454 hsa-mir-5587 hsa-mir-4747 hsa-mir-210 hsa-mir-6849 hsa-mir-7111 hsa-mir-632 hsa-mir-550b-2 hsa-mir-4635 hsa-mir-940 hsa-mir-598
hsa-mir-4653 hsa-mir-593 hsa-mir-635 hsa-mir-609 hsa-mir-6807 hsa-mir-3161 hsa-mir-627 hsa-mir-3907 hsa-mir-1273d hsa-mir-548aq hsa-mir-32 hsa-mir-4485 hsa-mir-578 hsa-mir-6892 hsa-mir-3176 hsa-mir-4781 hsa-mir-196a-1 hsa-mir-603 hsa-mir-8085 hsa-mir-5690 hsa-mir-641 hsa-mir-7851 hsa-mir-4797 hsa-mir-6790 hsa-mir-1236
hsa-mir-548s hsa-mir-6840 hsa-mir-548j hsa-mir-378d-2 hsa-mir-7150 hsa-mir-548as hsa-mir-4784 hsa-mir-6511b-1 hsa-mir-648 hsa-mir-1233-2 hsa-mir-6508 hsa-mir-3191 hsa-mir-551b hsa-mir-7114 hsa-mir-1285-1 hsa-mir-4642 hsa-mir-449a hsa-mir-3943 hsa-mir-6853 hsa-mir-653 hsa-mir-4479 hsa-mir-628 hsa-mir-7856 hsa-mir-7843 hsa-mir-4668
hsa-mir-6818 hsa-mir-5586 hsa-mir-3912 hsa-mir-6804 hsa-mir-6891 hsa-mir-4281 hsa-mir-4804 hsa-mir-548am hsa-mir-185 hsa-mir-2116 hsa-mir-6798 hsa-mir-218-1 hsa-mir-3616 hsa-mir-1243 hsa-mir-6784 hsa-mir-9-3 hsa-mir-4296 hsa-mir-6770-1 hsa-mir-5687 hsa-mir-3199-2 hsa-mir-5091 hsa-mir-582 hsa-mir-548k hsa-mir-1258 hsa-mir-3620
hsa-mir-3116-1 hsa-mir-640 hsa-mir-6814 hsa-mir-335 hsa-mir-548h-1 hsa-mir-4441 hsa-mir-6889 hsa-mir-5096 hsa-mir-4664 hsa-mir-762 hsa-mir-191 hsa-mir-92b hsa-mir-4696 hsa-mir-6852 hsa-mir-3137 hsa-mir-7705 hsa-mir-6835 hsa-mir-4758 hsa-mir-616 hsa-mir-1281 hsa-mir-5192 hsa-mir-566 hsa-mir-1302-11 hsa-mir-545 hsa-mir-6746
hsa-mir-5094 hsa-mir-604 hsa-mir-3618 hsa-mir-1273c hsa-mir-548ax hsa-mir-548o-2 hsa-mir-6775 hsa-mir-4632 hsa-mir-1247 hsa-mir-567 hsa-mir-548ac hsa-mir-6124 hsa-mir-4438 hsa-mir-6780b hsa-mir-6879 hsa-mir-450a-1 hsa-mir-4755 hsa-mir-671 hsa-mir-590 hsa-mir-6514 hsa-mir-1909 hsa-mir-6830 hsa-mir-6769a hsa-mir-6750 hsa-mir-6833
hsa-mir-3128 hsa-mir-4707 hsa-mir-320a hsa-mir-130b hsa-mir-548a-3 hsa-mir-1322 hsa-mir-4706 hsa-mir-2467 hsa-mir-4723 hsa-mir-3175 hsa-mir-101-2 hsa-mir-574 hsa-mir-4323 hsa-mir-4512 hsa-mir-550a-1 hsa-mir-1284 hsa-mir-5006 hsa-mir-6747 hsa-mir-1914 hsa-mir-1182 hsa-mir-571 hsa-mir-4428 hsa-mir-623 hsa-mir-26a-2 hsa-mir-8077
hsa-mir-1249 hsa-mir-4422 hsa-mir-450b hsa-mir-1908 hsa-mir-542 hsa-mir-1238 hsa-mir-1183 hsa-mir-140 hsa-mir-28 hsa-mir-4315-1 hsa-mir-4326 hsa-mir-4677 hsa-mir-583 hsa-mir-7107 hsa-mir-4649 hsa-mir-6772 hsa-mir-7108 hsa-mir-6509 hsa-mir-3680-1 hsa-mir-4423 hsa-mir-3064 hsa-mir-3164 hsa-mir-548at hsa-mir-3671 hsa-mir-378e
hsa-mir-6733 hsa-mir-95 hsa-mir-4782 hsa-mir-324 hsa-mir-4729 hsa-mir-4511 hsa-mir-4499 hsa-mir-4673 hsa-mir-6778 hsa-mir-26b hsa-mir-6781 hsa-mir-5000 hsa-mir-877 hsa-mir-6511a-1 hsa-mir-1267 hsa-mir-7110 hsa-mir-424 hsa-mir-3691 hsa-mir-551a hsa-mir-3611 hsa-mir-4787 hsa-mir-6888 hsa-mir-3198-1 hsa-mir-425 hsa-mir-6865
hsa-mir-3122 hsa-mir-2110 hsa-mir-634 hsa-mir-643 hsa-mir-6882 hsa-mir-30c-2 hsa-mir-6883 hsa-mir-554 hsa-mir-5697 hsa-mir-4671 hsa-mir-6752 hsa-mir-3684 hsa-mir-4725 hsa-mir-4720 hsa-mir-5191 hsa-mir-3198-2 hsa-mir-3662 hsa-mir-6502 hsa-mir-629 hsa-mir-4658 hsa-mir-579 hsa-mir-17

Transcription factor: WDR5 (WD repeat domain 5)
